Organism: Candida albicans SC5314
Source: Gene Ontology annotations
Aspect: biological process
Evidence codes: IBA biological aspect of ancestor

Genes annotated directly (1):
- NAG6 (dynamin-like GTPase): involved in, IBA

GO term: endoplasmic reticulum membrane fusion
The joining of 2 or more lipid bilayer membranes that surround the endoplasmic reticulum.
Identifier: GO:0016320
Synonyms: ER membrane fusion
Parent terms: is a endoplasmic reticulum organization; is a endoplasmic reticulum membrane organization; is a organelle membrane fusion
